Organism: Mus musculus
Source: MSigDB 2026.2.Mm, GO biological process

Members (20):
Ripk2, Pdgfb, Nlrp3, Gsdmd, Nlrp6, Il18, Ticam2, Casp4, Cldn1, Il18r1, Nek7, Ifng, Pik3r1, Casp3, Nfkbiz, Casp1, Akt1, Ocln, Cyld, Il18rap

Gene set: GOBP_RESPONSE_TO_INTERLEUKIN_18
response to interleukin-18
Exact source: GO:0070673
